Gene list: PMC6803543 F3
Species: Homo sapiens
Database: Enrichr library PFOCR Pathways 2023
Study: PMC6803543
Set type: genes read from a pathway figure of a published paper
Resource: https://pfocr.wikipathways.org/

Genes (26):
ATF2 CRKL GDNF CREB1 PTEN CDC42 LCK ZAP70 FYN BCR CREB3 RIN1 SHC2 ATF4 RASA2 RALGDS RET GNAL GRB2 LAT SHC3 SYK CDK6 TEK CDK4
RAB5A
